# negative regulation of DNA recombination

Organism: Saccharomyces cerevisiae S288C
Source: Gene Ontology annotations
Aspect: biological process
Evidence codes: IBA biological aspect of ancestor; IEA electronic annotation; IGI genetic interaction; IMP mutant phenotype

Any process that stops, prevents, or reduces the frequency, rate or extent of DNA recombination.

Genes annotated directly (7):
- PAF1 (Paf1p): involved in, IMP PMID:9891041
- PAP2 (non-canonical poly(A) polymerase PAP2): involved in, IMP PMID:23762389
- HHO1 (histone H1): involved in, IMP PMID:12820979; IBA
- SIR2 (NAD-dependent histone deacetylase SIR2): involved in, IGI with CHL1 PMID:16182251; IMP PMID:25822194; IEA
- SRS2 (DNA helicase SRS2): involved in, IMP PMID:23770697
- CDC73 (Cdc73p): involved in, IMP PMID:9891041
- HST1 (histone deacetylase HST1): involved in, IEA

Further genes annotated to more specific terms (6):
- SET2 (histone methyltransferase SET2)
- HED1 (Hed1p)
- HST2 (histone deacetylase HST2)
- ZIP1 (Zip1p)
- MPH1 (3'-5' DNA helicase)
- RPD3 (histone deacetylase RPD3)

Identifier: GO:0045910
Synonyms: down regulation of DNA recombination; down-regulation of DNA recombination; downregulation of DNA recombination
Parent terms: is a regulation of DNA recombination; is a negative regulation of DNA metabolic process
Regulates: negatively regulates DNA recombination
Child terms with annotated genes: negative regulation of reciprocal meiotic recombination (3); negative regulation of mitotic recombination (3); negative regulation of strand invasion (1); negative regulation of double-strand break repair via homologous recombination (2)
